steroid inherited metabolic disorder
Xenopus tropicalis, Alliance of Genome Resources disease annotations

A lipid metabolism disorder that involves defects in steroid metabolism.

Identifier: DOID:1701
Synonyms: congenital errors of steroid metabolism; inborn errors of steroid metabolism; Steroid Metabolic Diseases, Inborn; steroid metabolism, inborn errors
Parent terms: is a lipid metabolism disorder
Child terms with annotated genes: congenital bile acid synthesis defect (6); congenital adrenal hyperplasia (9); glucocorticoid deficiency 1 (1); cytochrome P450 oxidoreductase deficiency (1); Antley-Bixler syndrome (2); cortisone reductase deficiency (2); MEND syndrome (1); 17-beta hydroxysteroid dehydrogenase 3 deficiency (2); Smith-Lemli-Opitz syndrome (2); X-linked ichthyosis (2); apparent mineralocorticoid excess syndrome (1); Familial Hypercholanemia (10)
Evidence codes: IEA electronic annotation

Associated genes (2):
- hsd17b7 (hydroxysteroid (17-beta) dehydrogenase 7): implicated via orthology, IEA based on ERG27 (Sce)
- sc5d (sterol-C5-desaturase): implicated via orthology, IEA based on SC5D (Hsa)

Further genes annotated to more specific terms (37):
abcd3, acnat1, acox2, akr1d1, amacr, baat, cyp11a1, cyp11b1, cyp17a1, cyp21a2, cyp7b1, dhcr7, ebp, fgfr2, foxp3, h6pd, hsd11b1, hsd11b2, hsd17b3, hsd17b4, hsd3b7, igfals, LOC100496940, LOC100497260, LOC100497423,
LOC100497580, LOC100497738, LOC116408197, mc2r, pax6, pole, por, ren, slc10a1, star, sts, tjp2
